Gene list: dorsolateral
Species: Homo sapiens
Database: Harmonizome dataset GeneRIF Biological Term Annotations
Set type: biological term
Association: gene-biological term associations from literature-supported statements describing functions of genes
Measurement: association by literature curation

Genes (155):
ACO2, ACTG1, ADH5, AK1, ALDOC, APEX2, APOE, ATCAY, ATP5F1A, ATP5PD, ATP6V0D1, ATP6V1A, BDNF, BSN, CADM3, CCT3, CFL1, CHP1, CHRM1, CKB, CNP, CNR1, COMT, CPLX2, CRYM,
CSNK2A1, CTNND2, CXCL8, DES, DGCR8, DNAJC6, DNM1, DPYSL2, DRD1, DRD2, DROSHA, DTNBP1, EFHD2, EPB41L1, EPB41L3, ERMN, FARSA, FUBP1, GABRA1, GABRA2, GABRA3, GABRA5, GABRB1, GABRB2, GABRB3,
GAD1, GAD2, GAPDH, GFAP, GHRH, GNB1, GSPT1, HINT1, HK1, HNRNPA0, HNRNPK, HNRNPU, HOMER1, HP1BP3, HSP90AA1, HSPA1A, HSPA5, HSPA8, HSPD1, HTR2A, IL1B, IL6, INA, KALRN, KIF21A,
KIR3DL2, KYAT3, L1CAM, LANCL2, LMNB2, MAP1A, MAP2, MAP6, MBP, MDH1, MIR137, MOG, MYL12B, MYO1D, NDUFV2, NEFL, NHERF1, NONO, NOTCH1, NOTCH2, NOTCH3, NOTCH4, NR3C1, NRG3, NSFL1C,
NTRK2, NUCKS1, OPA1, PAK1, PCMT1, PDYN, PEBP1, PFKM, PGK1, PHB1, PKP4, PLCB1, PLEC, PPP1R1B, PPP1R9B, PPT1, PRDX2, PRDX6, PRKCG, PURA, PVALB, RAPGEF1, RGS4, RLBP1, RTN4,
SEPTIN4, SERPINA3, SH3GL2, SIRPA, SIRPB1, SLC12A5, SLC17A7, SLC1A2, SLC32A1, SOD1, SORBS1, SRSF6, SRSF7, STRN, STUB1, TBCB, TF, TKT, TPPP3, TRIM3, TTC9C, TUBB2B, TUBB4B, UBE2N, UQCRC1,
VAPB, VEGFA, VIM, WDR1, ZNF804A
